Relations of Homo sapiens CIMIP1 in curated interaction databases, through Pathway Commons

CIMIP1 interacts with ACTN3 (IntAct/BioGRID) [PMID 32296183]; ALKBH7 (IntAct/BioGRID) [PMID 32296183]; ASPG (IntAct/BioGRID) [PMID 32296183]; CABP2 (IntAct/BioGRID) [PMID 32296183]; CACNB3 (IntAct/BioGRID) [PMID 32296183]; CASK (IntAct/BioGRID) [PMID 32296183]; CNOT2 (IntAct/BioGRID) [PMID 32296183]; DTX2 (IntAct/BioGRID) [PMID 32296183]; EFHC1 (IntAct/BioGRID) [PMID 32296183]; FHL2 (IntAct/BioGRID) [PMID 32296183]; KLHL2 (IntAct/BioGRID) [PMID 32296183]; KLHL20 (BioGRID) [PMID 32296183]; KRTAP19-6 (IntAct/BioGRID) [PMID 32296183]; KRTAP3-1 (IntAct/BioGRID) [PMID 32296183]; KRTAP6-2 (IntAct/BioGRID) [PMID 32296183]; KRTAP8-1 (IntAct/BioGRID) [PMID 32296183]; LCN2 (IntAct/BioGRID) [PMID 32296183]; MAD2L2 (IntAct/BioGRID) [PMID 32296183]; OIP5 (IntAct/BioGRID) [PMID 32296183]; PFDN5 (IntAct/BioGRID) [PMID 32296183]; RBPMS (IntAct/BioGRID) [PMID 32296183]; TTC19 (IntAct/BioGRID) [PMID 32296183]; VASP (BioGRID) [PMID 33961781].